# inner ear development

Organism: Canis lupus familiaris
Source: Gene Ontology annotations
Aspect: biological process
Evidence codes: IBA biological aspect of ancestor; IEA electronic annotation

The process whose specific outcome is the progression of the inner ear over time, from its formation to the mature structure.

Genes annotated directly (1):
- GJB2 (gap junction protein beta 2): involved in, IBA

Genes annotated directly: involved in, IEA (10):
HOXA1, JAG1, KCNQ1, LHX3, MSX1, NEUROG1, PCDH15, ROR1, TGFB2, TIFAB

Further genes annotated to more specific terms (34):
ADAM10, ATP2B2, ATP8B1, CHD7, CLRN2, EPHA4, EPHB2, EYA1, GABRA5, GABRB2, GABRB3, GRXCR1, IFT88, JAG2, KCNMA1, LRIG1, LRIG3, MCM2, MYO3B, MYO6, NECTIN3, OTOP1, PDZD7, PLS1, POU3F4,
SLC4A7, SOBP, SOX9, TBX2, TMIE, TPRN, TTC39C, USH1C, WHRN

Identifier: GO:0048839
Parent terms: is a animal gross anatomical part developmental process; part of ear development
Child terms with annotated genes: inner ear morphogenesis (25); otolith development (4); inner ear receptor cell differentiation (18); semicircular canal development (1); otic vesicle development (1); cochlea development (17)
